Organism: Homo sapiens
Source: miEAA, miRTarBase mature

microRNAs (81):
hsa-miR-345-3p hsa-miR-3689c hsa-miR-4649-3p hsa-miR-1228-3p hsa-miR-6883-5p hsa-miR-940 hsa-miR-7977 hsa-miR-4319 hsa-miR-6884-5p hsa-miR-196a-3p hsa-miR-1273h-5p hsa-miR-629-5p hsa-miR-6808-5p hsa-miR-93-3p hsa-miR-4779 hsa-miR-450a-1-3p hsa-miR-509-3p hsa-miR-4266 hsa-miR-4433a-3p hsa-miR-3974 hsa-miR-7106-5p hsa-miR-4530 hsa-miR-6762-5p hsa-miR-5684 hsa-miR-4726-5p
hsa-miR-1257 hsa-miR-4478 hsa-miR-4722-5p hsa-miR-5197-3p hsa-miR-1827 hsa-miR-6779-5p hsa-miR-670-5p hsa-miR-383-3p hsa-miR-5696 hsa-miR-4477b hsa-miR-485-5p hsa-miR-125a-5p hsa-miR-3689b-3p hsa-miR-6785-5p hsa-miR-6780a-5p hsa-miR-10a-5p hsa-miR-6799-5p hsa-miR-7856-5p hsa-miR-3689a-3p hsa-miR-877-3p hsa-miR-24-3p hsa-miR-4729 hsa-miR-6740-5p hsa-miR-4257 hsa-miR-4786-5p
hsa-miR-342-3p hsa-miR-4640-5p hsa-miR-4695-5p hsa-miR-4768-3p hsa-miR-665 hsa-miR-3913-5p hsa-miR-5591-3p hsa-miR-4728-5p hsa-miR-6788-5p hsa-miR-3929 hsa-miR-2467-5p hsa-miR-6845-5p hsa-miR-2114-5p hsa-miR-3122 hsa-miR-6893-5p hsa-miR-4284 hsa-miR-6839-3p hsa-miR-30c-2-3p hsa-miR-7854-3p hsa-miR-887-5p hsa-miR-7160-5p hsa-miR-3940-5p hsa-miR-299-5p hsa-miR-6513-5p hsa-miR-4732-3p
hsa-miR-149-3p hsa-miR-30b-3p hsa-miR-30c-1-3p hsa-miR-3940-3p hsa-miR-4507 hsa-miR-125b-5p

microRNA set: EIF1AD
